GO term: positive regulation of phosphatidylcholine biosynthetic process
Species: Sus scrofa
Database: Gene Ontology annotations
Description: Any process that activates or increases the frequency, rate or extent of phosphatidylcholine biosynthetic process.
Identifier: GO:2001247
Synonyms: positive regulation of phosphatidylcholine anabolism; positive regulation of phosphatidylcholine biosynthesis; positive regulation of phosphatidylcholine formation; positive regulation of phosphatidylcholine synthesis
Parent terms: is a positive regulation of phospholipid biosynthetic process; is a regulation of phosphatidylcholine biosynthetic process
Regulates: positively regulates phosphatidylcholine biosynthetic process
Aspect: biological process
Evidence codes: IEA electronic annotation

Genes annotated directly (1):
- ACSL3 (acyl-CoA synthetase long chain family member 3): involved in, IEA
